Organism: Xenopus tropicalis
Source: Gene Ontology annotations
Aspect: molecular function
Evidence codes: IBA biological aspect of ancestor; IEA electronic annotation

Genes annotated directly (1):
- spr: enables, IEA; IBA

GO term: sepiapterin reductase (NADP+) activity
Catalysis of the reactions: 7,8-dihydrobiopterin + NADP+ = sepiapterin + NADPH + H+ and (6R)-L-erythro-5,6,7,8-tetrahydrobiopterin + 2 NADP+ = 6-pyruvoyl-5,6,7,8-tetrahydropterin + 2 H+ + 2 NADPH.
Identifier: GO:0004757
Parent terms: is a oxidoreductase activity, acting on the CH-OH group of donors, NAD or NADP as acceptor
